# O-methyltransferase activity

Organism: Caenorhabditis elegans
Source: Gene Ontology annotations
Aspect: molecular function
Evidence codes: IBA biological aspect of ancestor; IEA electronic annotation

Catalysis of the transfer of a methyl group to the oxygen atom of an acceptor molecule.

Genes annotated directly (2):
- henn-1 (Small RNA 2'-O-methyltransferase): enables, IEA; IBA
- Y17G7B.18 (putative RNA methyltransferase Y17G7B.18): enables, IBA

Genes annotated directly: enables, IEA (7):
- cmtr-1 (Cap-specific mRNA (nucleoside-2'-O-)-methyltransferase 1)
- cmtr-2 (Cap-specific mRNA (nucleoside-2'-O-)-methyltransferase 2)
- comt-1 (Catechol-O-MethylTransferase family)
- comt-2 (Catechol O-methyltransferase domain-containing protein 1)
- comt-3 (Catechol O-methyltransferase domain-containing protein 1)
- comt-4 (O-methyltransferase)
- comt-5 (O-methyltransferase)

Further genes annotated to more specific terms (9):
coq-3, F31D4.2, F45G2.9, H06I04.3, icmt-1, lcmt-1, M01E11.1, pcm-1, R119.5

Identifier: GO:0008171
Parent terms: is a methyltransferase activity
Child terms with annotated genes: methyltransferase cap1 activity (2); carboxyl-O-methyltransferase activity (6); 3-demethylubiquinol 3-O-methyltransferase activity (1); RNA 2'-O-methyltransferase activity (3); 3-demethylubiquinone 3-O-methyltransferase activity (1); methyltransferase cap2 activity (1)
